Chromosome 7
Mus musculus, miEAA, miRBase Chromosomes precursor

microRNAs (88):
- mmu-mir-1191a
- mmu-mir-12202
- mmu-mir-12203
- mmu-mir-139
- mmu-mir-150
- mmu-mir-1839
- mmu-mir-1962
- mmu-mir-1963
- mmu-mir-1964
- mmu-mir-202
- mmu-mir-210
- mmu-mir-211
- mmu-mir-290a
- mmu-mir-290b
- mmu-mir-291a
- mmu-mir-291b
- mmu-mir-292a
- mmu-mir-292b
- mmu-mir-293
- mmu-mir-294
- mmu-mir-295
- mmu-mir-297a-1
- mmu-mir-3099
- mmu-mir-3100
- mmu-mir-3101
- mmu-mir-3102
- mmu-mir-3103
- mmu-mir-3104
- mmu-mir-3105
- mmu-mir-326
- mmu-mir-330
- mmu-mir-343
- mmu-mir-344-1
- mmu-mir-344-2
- mmu-mir-344b
- mmu-mir-344c
- mmu-mir-344d-1
- mmu-mir-344d-2
- mmu-mir-344d-3
- mmu-mir-344e
- mmu-mir-344f
- mmu-mir-344g
- mmu-mir-344h-1
- mmu-mir-344h-2
- mmu-mir-344i
- mmu-mir-3569
- mmu-mir-3572
- mmu-mir-483
- mmu-mir-5121
- mmu-mir-5620
- mmu-mir-6238
- mmu-mir-6389
- mmu-mir-6394
- mmu-mir-6401
- mmu-mir-6404
- mmu-mir-6416
- mmu-mir-6537
- mmu-mir-675
- mmu-mir-7046
- mmu-mir-7047
- mmu-mir-7048
- mmu-mir-7049
- mmu-mir-7050
- mmu-mir-7051
- mmu-mir-7052
- mmu-mir-7053
- mmu-mir-7054
- mmu-mir-7055
- mmu-mir-7056
- mmu-mir-7057
- mmu-mir-7058
- mmu-mir-7059
- mmu-mir-7060
- mmu-mir-7061
- mmu-mir-7062
- mmu-mir-7063
- mmu-mir-7064
- mmu-mir-707
- mmu-mir-708
- mmu-mir-7234
- mmu-mir-762
- mmu-mir-7668
- mmu-mir-7686
- mmu-mir-7a-2
- mmu-mir-9-3
- mmu-mir-935
- mmu-mir-9769
- mmu-mir-9b-3
